Gene list: SW948
Species: Homo sapiens
Database: Harmonizome dataset Sanger Dependency Map Cancer Cell Line Proteomics
Link: https://cellmodelpassports.sanger.ac.uk/passports/SIDM00832
Set type: cell line
Association: gene-cell line associations by differential expression of genes across cell lines
Measurement: protein expression by mass spectrometry

Higher abundance (100):
GCC1, MAP2K3, HMBS, PATL1, GMNN, HEBP2, ABRACL, PREP, PEG10, SPR, PLCB3, NT5C, PAK1, PRDX5, FNBP4, DOCK6, IAH1, WASL, PCYT2, TSC22D1, GTF2E2, ACTR1B, IMPDH1, ZBTB7A, NDUFAF7,
LSM7, SERPINB6, POLR1C, POF1B, LOC100128898, BCKDHB, ACY1, TTC33, TOLLIP, TJP2, CHDH, MAP7, KMT2C, MARK2, MACROD1, SUCLG1, ACSS1, GMEB2, OSBPL2, PEX1, SERPINB1, RPIA, NOA1, IFRD2, BIRC6,
SRSF4, PSMG4, MIPEP, TTC38, STRN, HSPH1, DNPEP, REPS1, SLC12A2, LAMB3, AAMP, ILKAP, TBC1D4, MEMO1, AKAP1, AMPH, STK24, PWWP2A, POLR1D, BRINP2, MGAT5, NIF3L1, ZNF566, PPIG, XYLT2,
ZFP91, STX3, TPT1, OSBP, CAPN1, PSPC1, TRIP12, CC2D1A, EML4, AVL9, MNX1, DIS3, PDZD11, EPB41L2, NCOR1, VWA8, CHMP3, USP39, GTF2F1, SRPK1, PCCB, TBC1D9B, TUSC2, GMDS, UCHL3

Lower abundance (97):
ADPGK, AP2A1, ARIH1, ATP2A3, ATP6V0D1, BEND3, BICD2, CEP44, CEPT1, CHURC1, CLDN12, CTDSPL2, DBN1, DDX39B, DHX38, DIMT1, ELP3, EMG1, EPB41L3, ERAP1, ERH, EXOSC1, FABP5P11, FADS2, FAM114A1,
FAM20B, FNDC3B, FRMD8, FUT8, GGCX, GOLGA5, GRPEL2, GSDMD, HACD3, HMMR, HNRNPH2, IL18, ITIH2, KRT2, KRT73, KRT75, LGALS1, LMTK2, LOC105371242, LRSAM1, LUC7L, MAK16, MAP2, MED13, MED17,
MMGT1, MRPL42, MYL2, NONO, NUP160, NVL, OAT, OPA3, OSBPL11, OSBPL8, OSTC, OXCT1, PARP1, PBXIP1, PEX14, PHYH, PLOD1, PNPLA6, POLR2B, PPFIBP1, PPP1R9B, PRDM10, PTBP1, RAB33B, RAB35,
RDH11, RNF138, RNPS1, RPL37A, SDF2, SEH1L, SLC25A12, SLC30A9, SLC7A5, SMCHD1, SRSF5, STX5, STXBP4, THRAP3, TMEM106B, TMX1, TOR1A, TRAPPC12, UBQLN2, ZKSCAN2, ZNF281, ZNF800
